sensenbrenner syndrome
Homo sapiens, Harmonizome dataset DISEASES Text-mining Gene-Disease Association Evidence Scores

OMIM mapping confirmed by DO. [SN]. (Human Disease Ontology, DOID_0050577)

Set type: disease
Association: gene-disease associations from automated text-mining of biomedical literature
Measurement: association by text-mining

Genes (13):
- WDR35 (WD repeat domain 35)
- IFT43 (intraflagellar transport 43)
- TULP4 (TUB like protein 4)
- DYNC2H1 (dynein cytoplasmic 2 heavy chain 1)
- WDR19 (WD repeat domain 19)
- IFT80 (intraflagellar transport 80)
- IFT172 (intraflagellar transport 172)
- TTC21B (tetratricopeptide repeat domain 21B)
- IFT122 (intraflagellar transport 122)
- NEK1 (NIMA related kinase 1)
- EVC2 (EvC ciliary complex subunit 2)
- EVC (EvC ciliary complex subunit 1)
- INSR (insulin receptor)
